steroid biosynthetic process (GO:0006694)
Drosophila melanogaster, FlyEnrichr library GO Biological Process 2018

Set type: genes annotated to a Gene Ontology biological process

Genes (12):
CG11162 CG1998 dare GstE14 Hmgcr LBR Npc1a Npc2a Npc2b nvd shd sit
